Organism: Homo sapiens
Source: ChEA3 tissue library, pancreas
Content: genes co-expressed with the factor in samples of this tissue

Co-expressed genes (300):
GP2 CELA2A GNMT CTRL PM20D1 CTRC CELA3B AQP8 AMY2B PTF1A KLK1 SYCN CELA2B PNLIPRP1 SLC43A1 SERPINI2 AMY2A PAIP2B CYP3A4 CPA1 AZGP1 AMYP1 CTRB1 PRSS3P2 CRELD2
PLLP RP11-192I24.1 IMPA2 CELA3A FAM166AP2 PRSS1 PNLIP ERN1 FAM47B CEL PLA2G1B SLC39A5 SLC1A4 ABCB10P4 RP11-732A19.1 HDGFL1 TTI2 ZNF165 CELP CNGA2 BMP15 CADPS2 EIF2AK3 SPATA31A5 OR4C48P
COQ8A SEL1L ADCY9 RP11-15B24.3 CTRB2 REXO1L8P CLPS ADAMTS17 KLF15 CPA2 AMY1B PRKACG DEFB118 TPST2 RIMS1 REXO1L3P AF003529.2 PDIA2 PRSS3 SAMD13 LILRP2 AADAC SLC25A47 XPNPEP1 SOX14
CPB1 AKR7A3 RP11-766F14.2 SERPINB1 CUZD1 IL22RA1 REXO1L6P NIBAN1 B3GALNT2 MKNK2 KLHL21 VPS51 RP11-313I2.10 GARIN4 PRB1 CDX4 RP11-597A11.3 EPB41L4B PNLIPRP2 FAM166AP10 IFRD1 PACSIN2 AC018717.2 SARDH LA16C-60G3.7
CLPSL1 SPAG11A PRSS2 NR5A2 ERP27 CA12 LNX2 SLC25A25 OR2M3 NPAP1P7 RP11-93K22.7 PGM1 AMY1C GATM KRTAP9-2 RAB11FIP1 TBPL2 CH17-223I5.10 TDH TMEM52 RP11-59E19.3 RP11-815J4.5 AMY1A H4C16 BPIFB4
AC130709.1 FUT1 OR13C7 FAM8A2P MID1IP1 RP11-313I2.5 GOLGA2P6 EIF4BP6 NUGGC IGKV1-35 PABPC4 H1-2 MAGEA13P VENTXP7 RPS6KA2 RP11-335E14.1 OSBPL10 AC114783.1 ADAM30 RP11-20B24.3 SND1 REG3G NOA1 ARFGAP3 KIAA0040
AL591704.9 OR4M1 SLC1A2 ALDH1L1 P4HB JMY MYCLP1 FGL1 ZNF33B LRIG1 OR5BN1P ANPEP SLC39A8 CSHL1 RP11-419C19.3 HOMER2 PIGA OR4D1 ZBTB45P2 RP5-947P14.2 RP11-564C4.4 BCAR1P1 GTPBP2 PSMB11 SPATA13
GLS2 RP11-702C7.2 TC2N SLC35G4 GOLGA2P8 MGAT1 RP11-56P9.10 TEX13A DDIT4 DUSP21 RP5-862K6.4 OR5AR1 OR2T7 OR5D3 OR4S1 SERP1 SLC39A14 FOXN3P1 NPAP1P6 SLC30A2 TIFA POLR3E ELK1P1 OR4D11 TAAR4P
OPN1LW S1PR3 GUCD1 ST6GALNAC4 DPEP1 ESRRAP2 RP11-362I1.2 KRTAP1-1 RETSAT SSTR4 LARP1B CICP20 PGM3 RP11-633G11.1 PDIA4 AZGP1P1 PRR21 SESN2 G0S2 ANKRD62 FHIP1A RAB3D CNN2P7 ZNF710 ARGFXP1
HDLBP MYO5B OR4C49P AL590763.16 ACTN2 ATP4A GUCA1C OR4C5 CASP9 RAB11FIP5 VENTXP5 C7orf33 RP11-1109M24.15 VPREB1 NDUFB1 ADAM6 LA16C-60G3.8 AADACP1 KRTAP8-1 RASGRP3 ZBTB42 GDF10 CH507-154B10.3 TNIP1 FBXL14
AC103564.6 MYLIP NOP53 LPA TOR3A STK40 LRG1 RNF149 LONRF3 CICP9 BIN2P2 GPT2 GARIN3 SLC7A1 DUX4L33 OR10C1 OR10AF1P GDF2 PRAMEF18 RP11-19P22.7 OR2M7 TEX11 H4C2 ALDH1L2 FLYWCH1P1
OR4C9P TMEM107 DNAJC5 FEM1AP2 CHAC1 LNX1 SCAND3 UBE2V1P10 SH3BP4 RAPGEF1 AC018880.1 ARF1P3 SLC13A3 TRIM51G GRB10 DIPK1C FGFR1 LIF CICP4 IGKV1D-32 GTPBP1 RP11-52B19.8 GRAMD4 USP17L11 BSDC1

Transcription factor: BHLHA15 (basic helix-loop-helix family member a15)
